Neisseria gonorrhoeae: curated Gene Ontology annotations
Source: UniProt-GOA
Evidence codes: EXP inferred from experiment; IDA direct assay; IEP expression pattern; IMP mutant phenotype; IPI physical interaction; ISS sequence or structural similarity; TAS traceable author statement

ATP hydrolysis activity (molecular function, GO:0016887)
- recA (Protein RecA): enables, IDA PMID:21359151

GTPase activity (molecular function, GO:0003924)
- ftsY (Signal recognition particle receptor FtsY): enables, EXP PMID:7592800

N-acetyllactosaminide alpha-2,3-sialyltransferase activity (molecular function, GO:0008118)
- lst (N-acetyllactosaminide alpha-2,3-sialyltransferase): enables, ISS

arsenate reductase (glutaredoxin) activity (molecular function, GO:0008794)
- arsC (Putative arsenate reductase): enables, ISS

aspartic-type endopeptidase activity (molecular function, GO:0004190)
- pilD (Prepilin leader peptidase/N-methyltransferase): enables, ISS

dTDP-4-dehydrorhamnose 3,5-epimerase activity (molecular function, GO:0008830)
- rfbC (dTDP-4-dehydrorhamnose 3,5-epimerase): enables, ISS

dTDP-glucose 4,6-dehydratase activity (molecular function, GO:0008460)
- rfbB (dTDP-glucose 4,6-dehydratase): enables, ISS

ferroxidase activity (molecular function, GO:0004322)
- bfrA (Bacterial ferritin): enables, ISS

glucose-1-phosphate thymidylyltransferase activity (molecular function, GO:0008879)
- rmlA (Glucose-1-phosphate thymidylyltransferase): enables, ISS

glutamine synthetase activity (molecular function, GO:0004356)
- glnA (Glutamine synthetase): enables, ISS

homoserine O-succinyltransferase activity (molecular function, GO:0008899)
- metXS (Homoserine O-succinyltransferase): enables, EXP PMID:28581482

identical protein binding (molecular function, GO:0042802)
- minE (Cell division topological specificity factor): enables, IPI with UniProtKB:P58152 PMID:20937912

long-chain fatty acid transmembrane transporter activity (molecular function, GO:0005324)
- farB (Fatty acid resistance protein FarB): enables, IMP PMID:10447892

peptidoglycan glycosyltransferase activity (molecular function, GO:0008955)
- mrcA (Penicillin-binding protein 1A): enables, ISS

peptidoglycan lytic transglycosylase activity (molecular function, GO:0008933)
- atlA (AtlA): enables, IDA PMID:17526702

protein binding (molecular function, GO:0005515)
- minE: enables, IPI with UniProtKB:Q9AG19 PMID:20937912
- opaD (Opacity protein opA59): enables, IPI with UniProtKB:P13688 PMID:27442026; enables, IPI with UniProtKB:P40198 PMID:27442026
- minD (Septum site-determining protein MinD): enables, IPI with UniProtKB:P58152 PMID:20937912
- ftsZ (Cell division protein FtsZ): enables, IPI with UniProtKB:A0A1D3IEB2 PMID:29233095
- opaH (Opacity protein opA60): enables, IPI with UniProtKB:P13688 PMID:27442026; enables, IPI with UniProtKB:P40198 PMID:27442026
- tpc (Cell division protein FtsN): enables, IPI with UniProtKB:A0A1D3IEB2 PMID:29233095

serine-type D-Ala-D-Ala carboxypeptidase activity (molecular function, GO:0009002)
- mrcA: enables, ISS

Gram-negative-bacterium-type cell wall (cellular component, GO:0009276)
- ftsX (Cell division protein FtsX): located in, ISS

cell outer membrane (cellular component, GO:0009279)
- opaI (Opacity protein opA54): located in, TAS
- opaB (Opacity protein opA51): located in, TAS
- P11297 (Opacity protein V28): located in, TAS
- opaD: located in, TAS
- opaF (Opacity protein opA56): located in, TAS
- opaJ (Opacity protein opA58): located in, TAS
- piiC (Outer membrane protein P.IIC): located in, TAS
- opaC (Opacity protein opA50): located in, TAS
- Q04881 (Opacity protein opA68): located in, TAS
- opaE (Opacity protein opA55): located in, TAS
- Q05033 (Opacity protein opA66): located in, TAS
- opaG (Opacity protein opA52): located in, TAS
- Q04885 (Opacity protein opA65): located in, TAS
- opaK (Opacity protein opA57): located in, TAS
- opaA (Opacity protein opA53): located in, TAS
- lst: located in, EXP PMID:12065517
- opaH: located in, TAS
- tbpA (Transferrin-binding protein A): located in, ISS
- Q05034 (Opacity protein opA67): located in, TAS

cytoplasm (cellular component, GO:0005737)
- bfrB (Bacterioferritin BfrB): located in, EXP PMID:10537219
- glnA: located in, ISS
- bfrA: located in, EXP PMID:10537219

endocytic vesicle lumen (cellular component, GO:0071682)
- porB (Major outer membrane protein P.IB): located in, TAS

extracellular region (cellular component, GO:0005576)
- porB: located in, TAS

membrane (cellular component, GO:0016020)
- traG3 (TraG N-terminal Proteobacteria domain-containing protein): part of, IMP PMID:23378511

plasma membrane (cellular component, GO:0005886)
- pilD: located in, ISS

FtsZ-dependent cytokinesis (biological process, GO:0043093)
- ftsX: involved in, IMP PMID:10819322

cell division (biological process, GO:0051301)
- ftsX: involved in, IMP PMID:10819322

lipopolysaccharide biosynthetic process (biological process, GO:0009103)
- rfbC: involved in, ISS
- rfbB: involved in, ISS

long-chain fatty acid transport (biological process, GO:0015909)
- farA (Fatty acid resistance protein FarA): involved in, IEP PMID:10447892
- farB: involved in, IMP PMID:10447892

peptidoglycan catabolic process (biological process, GO:0009253)
- eppA (M23ase beta-sheet core domain-containing protein): involved in, IDA PMID:23378511

polysaccharide biosynthetic process (biological process, GO:0000271)
- rfbC: involved in, ISS
- rfbB: involved in, ISS

protein repair (biological process, GO:0030091)
- dnrN (Iron-sulfur cluster repair protein DnrN): involved in, IMP PMID:18203837

response to nitrosative stress (biological process, GO:0051409)
- dnrN: involved in, IMP PMID:18203837

response to oxidative stress (biological process, GO:0006979)
- dnrN: involved in, IMP PMID:18203837

symbiont-mediated suppression of host pro-inflammatory cytokine signaling (biological process, GO:0141173)
- opaA: involved in, EXP PMID:22496641
